Organism: Homo sapiens
Source: DisGeNET, all sources
Class: Disease or Syndrome

Score 0.3 or more (2):
- APC (APC regulator of Wnt signaling pathway)
- THRA (thyroid hormone receptor alpha)

Score 0.1 to 0.3 (33):
KIT RPS14 ALAS2 GATA1 HLA-DQA1 HLA-DQB1 OPA1 RMRP RPL5 RPL11 RPL15 RPL18 RPL26 RPL27 RPL35A RPS7 RPS10 RPS15A RPS17 RPS19 RPS24 RPS26 RPS27 RPS28 RPS29
TCN2 DNM1L RPL35 LARS1 ADA2 TET2 TSR2 TANGO2

Score below 0.1, mostly text-mined (16):
CDAN1, ADH1B, ALDH2, TP53, SF3B1, KIF23, CSF1R, CSF3, EGR1, ZRSR2, MTHFS, NAAA, TRIB2, CD320, TASP1, SFXN4

Disease: Anemia, Macrocytic
UMLS: C0002886
